# Nef-mediates down modulation of cell surface receptors by recruiting them to clathrin adapters

Organism: Homo sapiens
Source: miEAA, miRPathDB Reactome mature

microRNAs (5):
hsa-miR-1282, hsa-miR-96-3p, hsa-miR-6784-5p, hsa-miR-34a-5p, hsa-miR-2681-5p
